Set: Sakati syndrome
Species: Homo sapiens
Database: Enrichr library Rare Diseases GeneRIF ARCHS4 Predictions
Set type: genes associated with a disease
Resource: https://www.ncbi.nlm.nih.gov/gene/about-generif

Genes (200):
ABCE1, ACAT2, ACLY, AHCY, AK4, ARHGAP11A, ATIC, AURKB, BCCIP, BUB1, BUB1B, CALU, CANX, CBS, CBX1, CCNA2, CCNB1, CCNG1, CCT2, CCT3, CCT4, CCT5, CCT6A, CCT7, CCT8,
CDC20, CDC25A, CDC45, CDC6, CDCA2, CDCA5, CENPN, CKAP5, CKS1B, CSE1L, CSNK2A1, CTPS1, CYCS, DARS2, DCUN1D5, DDX21, DHX9, DKC1, DSCC1, EIF1AX, ENO1, EPRS1, ETF1, EXO1, FADS1,
FANCI, FBXO5, FDFT1, FDPS, FEN1, FUBP3, G3BP1, GARS1, GART, GCSH, GGH, GLO1, GMNN, GTPBP4, H2AZ1, HEATR1, HMGB3, HMGCS1, HMGN1, HNRNPA1, HNRNPA2B1, HNRNPC, HNRNPF, HSP90AB1, HSPA9,
HSPD1, IARS1, IGF2BP1, IGF2BP3, ILF2, IMPDH2, IPO4, IPO5, IPO7, JPT2, KIF11, KIF20A, KIF23, KIF2C, KIFC1, LARP4, LDHB, LRPPRC, LSS, MAD2L1, MAPK6, MCM2, MCM3, MCM4, MCM7,
MELK, MRPL37, MSH2, MTFR2, NAA50, NARS1, NCAPG, NCAPG2, NDC1, NIP7, NME1, NME2, NOLC1, NONO, NPM1, NRAS, NUP205, OIP5, OLA1, ORC1, PA2G4, PAICS, PARP1, PCNA, PDIA4,
PDIA6, PGAM1, PHB1, PLK1, PLK4, POLR3G, PPAT, PPIA, PPM1G, PRDX1, PRDX6, PRMT5, PRPF40A, PSAT1, PSMA3, PSMB5, PSMD11, PSMG1, PTGES3, PUS7, PYCR1, RAD51AP1, RAD54L, RAN, RARS1,
RCC1, RCC2, RFC3, RRM1, RRP1B, SCD, SEPHS1, SERBP1, SHMT2, SKA3, SLC16A1, SLC1A5, SLC25A5, SNRPD3, SPAG5, SQLE, SRPK1, SRSF1, SSB, SSBP1, SSRP1, STIP1, SUPT16H, SYNCRIP, TARS1,
TFAM, TICRR, TIMCC, TMEM97, TOMM20, TOMM5, TPX2, TRAP1, TSR1, TTK, TUBB, TUBG1, UBFD1, UNG, VDAC2, WDHD1, WDR5, WWC2, XPO1, XPO5, XPOT, XRCC5, YES1, ZWILCH, ZWINT
